# Oxyntic stem cell, Stomach

Organism: Homo sapiens
Source: CellMarker 2.0
Tissue: Stomach
Condition: normal

Marker genes (1):
- ASPM (assembly factor for spindle microtubules): experiment (PMID 26178168)

Cell Ontology: CL:0000034
Papers: Genome-wide analysis of the oxyntic proliferative isthmus zone reveals ASPM as a possible gastric stem/progenitor cell marker over-expressed in cancer. The Journal of pathology 2015 (PMID 26178168)
